Organism: Homo sapiens
Source: GenCC gene-disease validity submissions

Genes (4):
- CDKN1C (cyclin dependent kinase inhibitor 1C): definitive (autosomal dominant, Ambry Genetics); strong (autosomal dominant, Labcorp Genetics (formerly Invitae)) PMID:20301568 PMID:20503313; definitive (autosomal dominant, G2P) PMID:8841187 PMID:9341892
- H19 (H19 imprinted maternally expressed transcript): strong (autosomal dominant, Labcorp Genetics (formerly Invitae)) PMID:20007505 PMID:21863054; limited (unknown, Labcorp Genetics (formerly Invitae)) PMID:1979595 PMID:19209620
- KCNQ1OT1 (KCNQ1 opposite strand/antisense transcript 1): limited (unknown, Labcorp Genetics (formerly Invitae)) PMID:2822824 PMID:2983146; limited (autosomal dominant, PanelApp Australia) PMID:10220444 PMID:15372379
- NLRP5 (NLR family pyrin domain containing 5): strong (autosomal recessive, PanelApp Australia) PMID:26323243 PMID:30877238

Shown not to apply (1):
- ZNF215 (zinc finger protein 215): no known disease relationship (unknown, Labcorp Genetics (formerly Invitae)) PMID:10762538

Disease: Beckwith-Wiedemann syndrome
Identifier: MONDO:0007534
